# Heartburn

Organism: Homo sapiens
Source: Enrichr library PheWeb 2019
Set type: genes mapped to variants associated with a trait
Resource: http://pheweb.sph.umich.edu/

Genes (18):
ANKS1B FOXQ1 GPLD1 HDX HS3ST3B1 LINC02912 MCTP2 MRPL39 NDUFV3 NGFR NPAS3 PRR5L PTPRN2 SLC14A2 SNX10 TBC1D1 TEAD1 WDR4
